Organism: Homo sapiens
Source: GenCC gene-disease validity submissions

Genes (1):
- PTPRQ (protein tyrosine phosphatase receptor type Q): limited (autosomal dominant, Ambry Genetics); limited (unknown, Labcorp Genetics (formerly Invitae)) PMID:29309402; strong (autosomal dominant, PanelApp Australia) PMID:14534255 PMID:20346435

Disease: hearing loss, autosomal dominant 73
Identifier: MONDO:0033260
